Organism: Homo sapiens
Source: miEAA, GO Annotations indirect mature

microRNAs (408):
hsa-let-7a-5p, hsa-let-7c-5p, hsa-let-7d-3p, hsa-let-7e-3p, hsa-let-7f-5p, hsa-miR-1-3p, hsa-miR-101-3p, hsa-miR-103a-3p, hsa-miR-105-5p, hsa-miR-106a-5p, hsa-miR-106b-5p, hsa-miR-107, hsa-miR-10b-3p, hsa-miR-10b-5p, hsa-miR-1224-3p, hsa-miR-1229-3p, hsa-miR-1234-3p, hsa-miR-124-3p, hsa-miR-1245a, hsa-miR-1247-3p, hsa-miR-125a-3p, hsa-miR-125a-5p, hsa-miR-125b-5p, hsa-miR-127-5p, hsa-miR-1270,
hsa-miR-1273c, hsa-miR-1273h-5p, hsa-miR-1277-3p, hsa-miR-1277-5p, hsa-miR-128-1-5p, hsa-miR-128-3p, hsa-miR-1289, hsa-miR-129-5p, hsa-miR-1304-3p, hsa-miR-1307-3p, hsa-miR-130a-3p, hsa-miR-132-3p, hsa-miR-1321, hsa-miR-134-3p, hsa-miR-136-5p, hsa-miR-138-2-3p, hsa-miR-139-3p, hsa-miR-139-5p, hsa-miR-140-5p, hsa-miR-142-3p, hsa-miR-142-5p, hsa-miR-143-3p, hsa-miR-144-3p, hsa-miR-146a-5p, hsa-miR-146b-5p,
hsa-miR-148b-3p, hsa-miR-149-3p, hsa-miR-149-5p, hsa-miR-150-5p, hsa-miR-155-5p, hsa-miR-15a-5p, hsa-miR-16-2-3p, hsa-miR-16-5p, hsa-miR-17-3p, hsa-miR-17-5p, hsa-miR-181a-3p, hsa-miR-181a-5p, hsa-miR-1827, hsa-miR-186-3p, hsa-miR-186-5p, hsa-miR-187-3p, hsa-miR-190a-3p, hsa-miR-1910-3p, hsa-miR-192-5p, hsa-miR-195-3p, hsa-miR-195-5p, hsa-miR-19a-3p, hsa-miR-200b-3p, hsa-miR-200c-3p, hsa-miR-203a-3p,
hsa-miR-204-3p, hsa-miR-204-5p, hsa-miR-205-3p, hsa-miR-2052, hsa-miR-20a-5p, hsa-miR-20b-5p, hsa-miR-21-5p, hsa-miR-211-5p, hsa-miR-2113, hsa-miR-2115-5p, hsa-miR-212-3p, hsa-miR-219b-3p, hsa-miR-223-3p, hsa-miR-23b-3p, hsa-miR-24-3p, hsa-miR-2467-3p, hsa-miR-25-5p, hsa-miR-2681-5p, hsa-miR-26a-5p, hsa-miR-27b-3p, hsa-miR-27b-5p, hsa-miR-296-5p, hsa-miR-29a-3p, hsa-miR-29b-3p, hsa-miR-29c-3p,
hsa-miR-302a-3p, hsa-miR-302a-5p, hsa-miR-302b-3p, hsa-miR-302c-3p, hsa-miR-302d-3p, hsa-miR-302e, hsa-miR-302f, hsa-miR-30a-3p, hsa-miR-30a-5p, hsa-miR-30b-3p, hsa-miR-30b-5p, hsa-miR-30c-5p, hsa-miR-30d-5p, hsa-miR-30e-5p, hsa-miR-31-3p, hsa-miR-3121-5p, hsa-miR-3133, hsa-miR-3136-3p, hsa-miR-3145-5p, hsa-miR-3150b-3p, hsa-miR-3161, hsa-miR-3178, hsa-miR-3192-5p, hsa-miR-3194-3p, hsa-miR-3198,
hsa-miR-326, hsa-miR-329-3p, hsa-miR-330-5p, hsa-miR-335-3p, hsa-miR-335-5p, hsa-miR-33a-5p, hsa-miR-340-5p, hsa-miR-345-3p, hsa-miR-34a-5p, hsa-miR-34b-3p, hsa-miR-34c-5p, hsa-miR-3529-3p, hsa-miR-3609, hsa-miR-3612, hsa-miR-3613-3p, hsa-miR-3617-5p, hsa-miR-362-3p, hsa-miR-363-3p, hsa-miR-3646, hsa-miR-365a-3p, hsa-miR-3664-3p, hsa-miR-3664-5p, hsa-miR-3683, hsa-miR-3689a-3p, hsa-miR-3689b-3p,
hsa-miR-3689c, hsa-miR-371a-5p, hsa-miR-371b-5p, hsa-miR-372-3p, hsa-miR-372-5p, hsa-miR-373-3p, hsa-miR-373-5p, hsa-miR-374b-3p, hsa-miR-375-3p, hsa-miR-378a-3p, hsa-miR-378a-5p, hsa-miR-378b, hsa-miR-378c, hsa-miR-378d, hsa-miR-378e, hsa-miR-378f, hsa-miR-378h, hsa-miR-378i, hsa-miR-379-3p, hsa-miR-380-3p, hsa-miR-383-3p, hsa-miR-3929, hsa-miR-3941, hsa-miR-3942-3p, hsa-miR-3943,
hsa-miR-3973, hsa-miR-410-3p, hsa-miR-411-3p, hsa-miR-421, hsa-miR-422a, hsa-miR-4251, hsa-miR-4263, hsa-miR-4270, hsa-miR-4284, hsa-miR-4289, hsa-miR-4294, hsa-miR-4305, hsa-miR-4309, hsa-miR-4314, hsa-miR-4319, hsa-miR-4323, hsa-miR-4324, hsa-miR-4327, hsa-miR-4422, hsa-miR-4433a-3p, hsa-miR-4434, hsa-miR-4441, hsa-miR-4478, hsa-miR-4486, hsa-miR-4495,
hsa-miR-449a, hsa-miR-4505, hsa-miR-4508, hsa-miR-4516, hsa-miR-451a, hsa-miR-452-5p, hsa-miR-4524a-3p, hsa-miR-4531, hsa-miR-4534, hsa-miR-4537, hsa-miR-4638-3p, hsa-miR-4638-5p, hsa-miR-4639-3p, hsa-miR-4646-5p, hsa-miR-4649-3p, hsa-miR-4660, hsa-miR-4662a-5p, hsa-miR-4668-5p, hsa-miR-4670-3p, hsa-miR-4676-3p, hsa-miR-4683, hsa-miR-4685-5p, hsa-miR-4690-5p, hsa-miR-4693-5p, hsa-miR-4695-5p,
hsa-miR-4708-5p, hsa-miR-4712-5p, hsa-miR-4716-3p, hsa-miR-4719, hsa-miR-4722-5p, hsa-miR-4728-5p, hsa-miR-4731-5p, hsa-miR-4732-3p, hsa-miR-4739, hsa-miR-4742-5p, hsa-miR-4752, hsa-miR-4755-5p, hsa-miR-4756-5p, hsa-miR-4768-3p, hsa-miR-4770, hsa-miR-4777-5p, hsa-miR-4784, hsa-miR-4793-5p, hsa-miR-4796-3p, hsa-miR-4802-3p, hsa-miR-4804-3p, hsa-miR-485-5p, hsa-miR-488-3p, hsa-miR-491-3p, hsa-miR-491-5p,
hsa-miR-494-3p, hsa-miR-497-5p, hsa-miR-5006-3p, hsa-miR-501-3p, hsa-miR-5010-3p, hsa-miR-5011-5p, hsa-miR-502-3p, hsa-miR-505-3p, hsa-miR-506-5p, hsa-miR-508-5p, hsa-miR-5088-3p, hsa-miR-5089-5p, hsa-miR-5093, hsa-miR-510-3p, hsa-miR-510-5p, hsa-miR-5100, hsa-miR-512-3p, hsa-miR-512-5p, hsa-miR-514a-5p, hsa-miR-515-5p, hsa-miR-518a-5p, hsa-miR-518d-5p, hsa-miR-518e-5p, hsa-miR-518f-5p, hsa-miR-5196-3p,
hsa-miR-519a-5p, hsa-miR-519b-5p, hsa-miR-519c-5p, hsa-miR-519d-3p, hsa-miR-519d-5p, hsa-miR-519e-5p, hsa-miR-520a-3p, hsa-miR-520b-3p, hsa-miR-520c-3p, hsa-miR-520c-5p, hsa-miR-520d-3p, hsa-miR-520e-3p, hsa-miR-520g-3p, hsa-miR-520h, hsa-miR-522-5p, hsa-miR-523-5p, hsa-miR-526a-5p, hsa-miR-526b-3p, hsa-miR-527, hsa-miR-539-5p, hsa-miR-541-3p, hsa-miR-548ah-5p, hsa-miR-548c-3p, hsa-miR-548l, hsa-miR-548n,
hsa-miR-556-5p, hsa-miR-5585-5p, hsa-miR-5586-5p, hsa-miR-5589-5p, hsa-miR-5590-3p, hsa-miR-562, hsa-miR-568, hsa-miR-5682, hsa-miR-5692a, hsa-miR-5694, hsa-miR-5695, hsa-miR-5703, hsa-miR-572, hsa-miR-578, hsa-miR-5787, hsa-miR-585-5p, hsa-miR-595, hsa-miR-599, hsa-miR-603, hsa-miR-6074, hsa-miR-6077, hsa-miR-6079, hsa-miR-6083, hsa-miR-6088, hsa-miR-615-3p,
hsa-miR-616-5p, hsa-miR-619-5p, hsa-miR-620, hsa-miR-623, hsa-miR-625-5p, hsa-miR-627-3p, hsa-miR-640, hsa-miR-641, hsa-miR-646, hsa-miR-6499-3p, hsa-miR-650, hsa-miR-6506-5p, hsa-miR-6511a-5p, hsa-miR-6513-3p, hsa-miR-6514-5p, hsa-miR-653-5p, hsa-miR-663b, hsa-miR-664a-3p, hsa-miR-665, hsa-miR-670-5p, hsa-miR-6728-3p, hsa-miR-6754-5p, hsa-miR-6758-5p, hsa-miR-676-5p, hsa-miR-6761-3p,
hsa-miR-6769a-3p, hsa-miR-6778-3p, hsa-miR-6779-5p, hsa-miR-6780a-5p, hsa-miR-6782-3p, hsa-miR-6785-5p, hsa-miR-6787-3p, hsa-miR-6790-3p, hsa-miR-6792-5p, hsa-miR-6794-3p, hsa-miR-6794-5p, hsa-miR-6796-3p, hsa-miR-6799-5p, hsa-miR-6806-5p, hsa-miR-6808-5p, hsa-miR-6821-3p, hsa-miR-6833-5p, hsa-miR-6834-3p, hsa-miR-6835-3p, hsa-miR-6837-5p, hsa-miR-6844, hsa-miR-6856-5p, hsa-miR-6871-3p, hsa-miR-6883-5p, hsa-miR-6884-5p,
hsa-miR-6893-5p, hsa-miR-7-5p, hsa-miR-7106-5p, hsa-miR-7107-5p, hsa-miR-7108-5p, hsa-miR-7113-5p, hsa-miR-7114-5p, hsa-miR-7155-3p, hsa-miR-7159-5p, hsa-miR-7160-5p, hsa-miR-759, hsa-miR-766-5p, hsa-miR-770-5p, hsa-miR-7844-5p, hsa-miR-7847-3p, hsa-miR-7853-5p, hsa-miR-7977, hsa-miR-8055, hsa-miR-8079, hsa-miR-8082, hsa-miR-8485, hsa-miR-877-3p, hsa-miR-887-3p, hsa-miR-888-5p, hsa-miR-892c-3p,
hsa-miR-892c-5p, hsa-miR-9-3p, hsa-miR-9-5p, hsa-miR-93-5p, hsa-miR-935, hsa-miR-940, hsa-miR-96-3p, hsa-miR-98-5p

microRNA set: negative regulation of neurogenesis (GO:0050768)
